Gene set: NES
Species: Homo sapiens
Database: Harmonizome dataset Pathway Commons Protein-Protein Interactions
Description: nestin. This gene encodes a member of the intermediate filament protein family and is expressed primarily in nerve cells. [provided by RefSeq, Sep 2011] (NCBI Entrez Gene Database, 10763)
Link: http://www.ncbi.nlm.nih.gov/gene/10763
Set type: interacting protein
Association: protein-protein associations from low-throughput or high-throughput protein-protein interaction data
Measurement: association by data aggregation

Genes (7):
- SUMO3 (small ubiquitin like modifier 3)
- SIRT7 (sirtuin 7)
- SRRM1 (serine and arginine repetitive matrix 1)
- CDK5 (cyclin dependent kinase 5)
- CDK5R1 (cyclin dependent kinase 5 regulatory subunit 1)
- UBC (ubiquitin C)
- CDK1 (cyclin dependent kinase 1)
